Gene list: smooth muscle(WBbt:0005781)
Species: Caenorhabditis elegans
Database: WormEnrichr library Anatomic Associations WormBase 2018
Set type: genes associated with an anatomical structure

Genes (251):
anmt-1 rnf-121 mab-10 fln-1 orai-1 pcm-1 unc-45 numr-1 unc-87 ctn-1 slt-1 gap-3 gsr-1 bar-1 unc-38 snx-1 paqr-1 dhs-5 slc-5A12 somi-1 ncr-2 blmp-1 emb-9 cex-1 unc-112
hpk-1 acr-8 catp-6 acs-20 unc-108 ver-3 goa-1 rsbp-1 tdc-1 smo-1 try-5 dre-1 ldb-1 unc-89 snap-29 vab-1 smp-1 ncr-1 cri-2 dao-5 gap-2 unc-71 nhr-40 frpr-18 cpn-3
cog-1 nhr-207 evl-20 pat-3 inx-5 ins-23 unc-52 pas-5 xnp-1 mett-10 kin-18 daf-14 wrt-5 lim-9 inx-9 unc-63 casy-1 numr-2 K12H6.12 snf-11 dnj-27 hsp-16.41 arg-1 sgca-1 F41C3.2
mec-6 mtm-1 lsm-6 aakg-4 hsp-16.1 zfp-2 ehbp-1 clh-3 unc-62 rab-14 hmbx-1 arf-1 paqr-3 aak-2 scav-3 rin-1 F41E7.6 tomm-40 unc-94 pept-2 inx-10 cwn-1 ten-1 unc-27 aakg-5
gon-14 pcs-1 T10B11.6 etr-1 lin-12 gsa-1 snf-6 hsp-16.2 tbc-2 inx-8 unc-120 unc-68 hsp-16.48 islo-1 srp-2 tni-3 cdh-4 let-2 gsp-4 dpy-22 pkc-3 cah-4 tyr-2 lev-11 hlh-2
dhhc-10 bcat-1 ubq-2 unc-43 twk-1 ergi-2 ufm-1 ddo-3 kin-32 oig-3 madd-3 dgn-1 cacn-1 cpl-1 ceh-32 ppk-1 egl-5 plc-3 pat-10 zig-6 kin-10 fli-1 gei-8 stn-2 hlh-8
paqr-2 lim-8 dhhc-4 amph-1 lst-4 myo-3 tni-1 rgs-2 unc-9 pha-4 unc-44 alg-1 egl-36 inx-14 unc-60 ZK795.3 sph-1 hmgr-1 inx-3 ceh-24 dsc-1 nmr-1 pxn-1 bcl-7 tsp-17
iglr-2 unc-53 mrp-5 R12E2.7 lin-29 T12D8.9 mls-1 dyn-1 dhs-21 unc-103 skp-1 mps-4 sgcb-1 mig-38 mua-3 ace-1 unc-73 cle-1 kal-1 utx-1 mig-6 lgc-35 uig-1 rep-1 yop-1
ant-1.1 ari-1.1 unc-49 stim-1 vpr-1 unc-32 pat-6 unc-50 zfh-2 C41D11.3 unc-15 mps-2 B0207.5 nssp-84 itr-1 gop-1 tbh-1 nhr-206 num-1 wdr-5.1 pad-2 glb-12 W09C5.1 gpa-2 nhr-154
inx-22 daf-16 bir-1 aex-2 gly-18 pat-4 yap-1 sca-1 alg-2 pitr-1 R09A8.5 T04A6.1 vps-18 kcc-2 cca-1 gly-19 nra-4 smf-2 aakb-1 M60.6 ceh-18 egrh-1 par-3 nhr-208 C29F5.1
dig-1
